Disease: Single vessel disease
Species: Homo sapiens
Database: DisGeNET, all sources
UMLS: C0856737
Class: Disease or Syndrome

Score below 0.1, mostly text-mined (6):
APOE, CETP, DLD, IL1RN, ITGB2, LAD1
